Organism: Homo sapiens
Source: LncTarD

Positively regulated targets (57):
- ZEB2 (zinc finger E-box binding homeobox 2): Retinoblastoma, ceRNA(miR-101), epithelial to mesenchymal transition(+); Liver cancer, ceRNA(miR-200b-3p), cell proliferation(+);cell invasion(+);cell migration(+);epithelial to mesenchymal transition(+); PMID 30472203, 34018840
- BAG1 (BAG cochaperone 1): Lung adenocarcinoma, ceRNA(let-7i), chemoresistance(+); PMID 28961027
- SGK1 (serum/glucocorticoid regulated kinase 1): Colorectal cancer, ceRNA(miR-124), chemoresistance(+); PMID 30439718
- LARP1 (La ribonucleoprotein 1, translational regulator): Non-small cell lung cancer, ceRNA(miR-374a), oncogenic role(+); PMID 29039571
- NRP1 (neuropilin 1): Retinoblastoma, ceRNA(miR-200a-3p), epithelial to mesenchymal transition(+);cell proliferation(+);cell invasion(+);apoptosis process(-); PMID 32904674
- ZEB1 (zinc finger E-box binding homeobox 1): Retinoblastoma, ceRNA(miR-101), epithelial to mesenchymal transition(+); Colorectal cancer, ceRNA(miR-200b-3p), cell metastasis(+); Liver cancer, ceRNA(miR-200b-3p), cell proliferation(+);cell invasion(+);cell migration(+);epithelial to mesenchymal transition(+); Pancreatic cancer, ceRNA(miR-429), cell migration(+);cell invasion(+);epithelial to mesenchymal transition(+); PMID 30472203, 28837144, 34018840, 31163263
- SMAD7 (SMAD family member 7): Hepatocellular carcinoma, ceRNA(miR-92b), cell proliferation(+);cell metastasis(+); PMID 27100897
- SP1 (Sp1 transcription factor): Malignant glioma, chemoresistance(+);DNA repair(+); PMID 28831025
- PAX6 (paired box 6): Non-small cell lung cancer, ceRNA(miR-142-5p), cell proliferation(+);cell invasion(+);cell migration(+);apoptosis process(-);tumor growth(+); PMID 32581553
- RAC1 (Rac family small GTPase 1): Malignant glioma, ceRNA(miR-137), cell proliferation(-); PMID 28469789
- CDK6 (cyclin dependent kinase 6): Esophageal cancer, ceRNA(miR-494), cell proliferation(+);cell invasion(+);cell migration(+);JAK2/STAT3 signaling pathway(+); PMID 30551480
- FGF2 (fibroblast growth factor 2): Pituitary neuroendocrine tumor, ceRNA(miR-424-5p), cell proliferation(+);cell migration(+);cell invasion(+);cell cycle(+);apoptosis process(-); PMID 31564894
- AGO2 (argonaute RISC catalytic component 2): Osteosarcoma, transcriptional regulation, tumorigenesis(+);cell proliferation(+);cell migration(+);epithelial to mesenchymal transition(+); PMID 33816232
- JAK2 (Janus kinase 2): Gastric cancer, ceRNA(miR-337), cell proliferation(+);cell invasion(+);cell migration(+); PMID 32830093
- BCL2 (BCL2 apoptosis regulator): Non-small cell lung cancer, ceRNA(miR-449a), cell proliferation(-);cell migration(-);cell invasion(-);apoptosis process(+); PMID 28248928
- TLR4 (toll like receptor 4): Pneumonia, ceRNA(miR-370-3p), cell viability(+);apoptosis process(-); Atherosclerosis, ceRNA(miR-599), cell proliferation(+);apoptosis process(-); Kidney disease, ceRNA(miR-217), apoptosis process(-); PMID 31066476, 33566259, 30414341
- ADAM17 (ADAM metallopeptidase domain 17): Nasopharynx carcinoma, ceRNA(miR -148a-3p), cell proliferation(+);cell migration(+);cell invasion(+);apoptosis process(-);epithelial to mesenchymal transition(+); PMID 31810117
- NLRC5 (NLR family CARD domain containing 5): Breast cancer, ceRNA(miR-125b-5p), cell proliferation(+);cell migration(+);cell invasion(+);apoptosis process(-); PMID 32774715
- PTEN (phosphatase and tensin homolog): Hepatocellular carcinoma, ceRNA(miR-181a), cell proliferation(+);cell metastasis(+); Aortic dissection, ceRNA(miR-17), prognosis;cell proliferation(-);apoptosis process(+); PMID 28388883, 32282501
- NOD2 (nucleotide binding oligomerization domain containing 2): Atherosclerosis, ceRNA(miR-320), cell injury(+); PMID 29902461
- AR (androgen receptor): Urinary bladder cancer, ceRNA(miR-124), cell growth(+);cell invasion(+);cell migration(+); PMID 28869948
- EGFR (epidermal growth factor receptor): Pancreatic cancer, ceRNA(miR-133a), cell proliferation(+); Pancreatic cancer, epithelial to mesenchymal transition(+); PMID 28295543, 31013436
- MAPK1 (mitogen-activated protein kinase 1): Hepatocellular carcinoma, ceRNA(miR-194-5p), tumorigenesis(+); Colorectal cancer, ceRNA(miR-132-3p), cell proliferation(+); PMID 29227532, 28730777
- ABCB1 (ATP binding cassette subfamily B member 1): Non-small cell lung cancer, ceRNA(miR-144-3p), chemoresistance(+);chemosensitivity(-);cell survival(+);cell proliferation(+);cell migration(+);cell invasion(+);apoptosis process(-); PMID 31659146
- MACC1 (MET transcriptional regulator MACC1): Gastric cancer, ceRNA(miR-497), cell growth(+);cell invasion(+); PMID 27911852
- WNT1 (Wnt family member 1): Colon cancer, ceRNA(miR-34a), cancer progression(+);WNT/beta-catenin signaling pathway(+); PMID 29679755
- PIK3CA (phosphatidylinositol-4,5-bisphosphate 3-kinase catalytic subunit alpha): Hepatocellular carcinoma, ceRNA(miR-320a), cancer progression(+); PMID 34630708
- ADAMTS5 (ADAM metallopeptidase with thrombospondin type 1 motif 5): Osteoarthritis, ceRNA(miR-1277-5p), ECM degradation(+); Temporomandibular joint osteoarthritis, ceRNA(miR-27b-3p), cell differentiation(+); PMID 31198977, 33128918
- IL6 (interleukin 6): Lung cancer, ceRNA(miR-let-7c), cell proliferation(+);apoptosis process(-); PMID 34967707
- TRIM25 (tripartite motif containing 25): Hepatocellular carcinoma, ceRNA(miR-192), cell proliferation(+);cell migration(+); PMID 33858324
- IRS1 (insulin receptor substrate 1): Laryngeal squamous cell carcinoma, ceRNA(miR-144), cancer progression(+); PMID 31894287
- YY1AP1 (YY1 associated protein 1): Pancreatic cancer, epithelial to mesenchymal transition(+); PMID 31013436
- XIAP (X-linked inhibitor of apoptosis): Ovarian cancer, apoptosis process(+);chemoresistance(-); PMID 12492109
- PAX5 (paired box 5): Colorectal cancer, ceRNA(miR-338-3p), cell proliferation(+);cell migration(+);cell invasion(+);apoptosis process(-); PMID 32826710
- NLK (nemo like kinase): Colorectal cancer, ceRNA(miR-92b-3p), cell proliferation(+);colony formation(+);cell migration(+);apoptosis process(-);cell cycle(+); PMID 34729110
- PDK1 (pyruvate dehydrogenase kinase 1): Hepatocellular carcinoma, ceRNA(miR-139-5p), cell growth(+); PMID 28231734
- GDF2 (growth differentiation factor 2): Atherosclerosis, ceRNA(miR-761), cell proliferation(+);cell migration(+);BMP9/ALK1/endoglin signaling pathway(+); PMID 34595819
- RSF1 (remodeling and spacing factor 1): Osteosarcoma, ceRNA(miR-193a-3p), cell proliferation(+);cell invasion(+);oncogenic role(+); PMID 28843909
- CCND1 (cyclin D1): Esophagus squamous cell carcinoma, sponge, cancer progression(+); PMID 33345719
- ABCC1 (ATP binding cassette subfamily C member 1 (ABCC1 blood group)): Non-small cell lung cancer, ceRNA(miR-144-3p), chemoresistance(+);chemosensitivity(-);cell survival(+);cell proliferation(+);cell migration(+);cell invasion(+);apoptosis process(-); PMID 31659146
- NOTCH1 (notch receptor 1): Non-small cell lung cancer, ceRNA(miR-137), cell proliferation(+);epithelial to mesenchymal transition(+); Pancreatic cancer, ceRNA(miR-137), cell proliferation(-); PMID 29812958, 33336734
- PDE4D (phosphodiesterase 4D): Myocardial infarction, ceRNA(miR-130a-3p), apoptosis process(+);cell proliferation(-); PMID 29226319
- TGFB1 (transforming growth factor beta 1): Gastric cancer, ceRNA(miR-185), cancer progression(+); PMID 29053187
- SOX4 (SRY-box transcription factor 4): Retinoblastoma, ceRNA(miR-140-5p), cell proliferation(+);cell invasion(+); PMID 32127028
- IL12A (interleukin 12A): Primary graft dysfunction, ceRNA(miR-21), apoptosis process(-); PMID 31981974
- SOX7 (SRY-box transcription factor 7): Cancer, ceRNA(miR-485), cell viability(-);cell migration(-);tumorigenesis(+); PMID 31737200
- RHOA (ras homolog family member A): Colorectal cancer, ceRNA(miR-133a-3p), RhoA signaling pathway(+);epithelial to mesenchymal transition(+);cell invasion(+); PMID 30678736
- EZH2 (enhancer of zeste 2 polycomb repressive complex 2 subunit): Gastric cancer, ceRNA(miR-101), cancer progression(+); Esophagus squamous cell carcinoma, ceRNA(miR-101), cell growth(+); Osteosarcoma, interact with protein, cell proliferation(+); Non-small cell lung cancer, interact with protein, oncogenic role(+); Laryngeal squamous cell carcinoma, ceRNA(miR-124-3p), cell proliferation(+);cell metastasis(+);cell invasion(+); PMID 27620004, 29100288, 29254174, 27501756, 31071316
- CBLL1 (Cbl proto-oncogene like 1): Non-small cell lung cancer, ceRNA(miR-212-3p), cell proliferation(+);cell migration(+);cell invasion(+);epithelial to mesenchymal transition(+);tumor growth(+);; PMID 31646569
- KLF4 (KLF transcription factor 4): Glioblastoma, ceRNA(miR-152), cell stemness(+); PMID 33090636
- miR-149-3p: Ovarian cancer, sponge, cell cycle(-);cell invasion(-);cell proliferation(-);cell migration(-);apoptosis process(+); PMID 33542185
- MET (MET proto-oncogene, receptor tyrosine kinase): Thyroid cancer, ceRNA(miR-34a), cell proliferation(+);cell growth(+); PMID 30463570
- MGMT (O-6-methylguanine-DNA methyltransferase): Malignant glioma, chemoresistance(+);DNA repair(+); PMID 28831025
- PAPPA (pappalysin 1): Atherosclerosis, ceRNA(miR-98-5p), cell proliferation(+);inflammatory response(-);apoptosis process(-); PMID 33542956
- PPP1R13L (protein phosphatase 1 regulatory subunit 13 like): Pancreatic cancer, ceRNA(miR-140;miR-124), cell growth(+); Lung cancer, ceRNA(miR-140), cell growth(+); Chordoma, ceRNA(miR-124-3p), cell proliferation(+);apoptosis process(-); PMID 29371940, 28656261, 32547104
- GAB2 (GRB2 associated binding protein 2): Cerebral ischemia-reperfusion injury, ceRNA(miR-486-5p), cell viability(-);apoptosis process(+); PMID 33660813
- TRIB2 (tribbles pseudokinase 2): Laryngeal squamous cell carcinoma, ceRNA(miR-125b-5p), cell proliferation(+);cell migration(+);cell invasion(+);apoptosis process(-); PMID 32149330

Negatively regulated targets (19):
- KLF2 (KLF transcription factor 2): Non-small cell lung cancer, histone modification, cell growth(+);cell metastasis(+); PMID 27501756
- ATG7 (autophagy related 7): Non-small cell lung cancer, ceRNA(miR-17), chemoresistance(-);cell autophagy(-); PMID 29130102
- TIMP-3: Osteoarthritis, DNA methylation, cell autophagy(+); PMID 31815654
- MIR140 (microRNA 140): Pancreatic carcinoma, cell growth(+); Lung cancer, sponse, cell proliferation;cell invasion;cell metastasis;apoptosis process; PMID 32232211, 30417217
- miR-155-5p: Hepatocellular carcinoma, sponge, tumorigenesis(-); PMID 30091314
- MIR449A (microRNA 449a): Lung cancer, sponse, cell proliferation;cell invasion;cell metastasis;apoptosis process; PMID 30417217
- SMAD2 (SMAD family member 2): Non-small cell lung cancer, transcriptional regulation, cell proliferation(+);apoptosis process(-);cell growth(-);chemosensitivity(+); PMID 32209729
- miR-200b-3p: Hepatocellular carcinoma, sponge, cancer progression(+);cell growth(+); PMID 31799653
- CDKN1A (cyclin dependent kinase inhibitor 1A): Osteosarcoma, histone modification, cell proliferation(+); PMID 29254174
- MIR152 (microRNA 152): Glioblastoma, sponge, cell proliferation(+);cell migration(+);cell invasion(+);apoptosis process(-); PMID 25578780
- miR-129-5p: Esophagus squamous cell carcinoma, cancer progression(+); PMID 33345719
- MIR29C (microRNA 29c): Nasopharynx carcinoma, sponge, radioresistance(-);cell proliferation(+); Malignant glioma, sponge, chemoresistance(+);DNA repair(+); PMID 28985197, 28831025
- miR-186-5p: Non-small cell lung cancer, sponge, cell proliferation(+);cell invasion(+); PMID 28448993
- MIR137 (microRNA 137): Colorectal cancer, sponge, cell proliferation(+);cell invasion(+);cell migration(+);chemosensitivity(-); PMID 33386794
- miR-27b-3p: Oral squamous cell carcinoma, sponge, apoptosis process(-);cell proliferation(+); PMID 33191714
- miR-125b-2-3p: Colorectal cancer, sponge, cell proliferation(+);chemoresistance(+);epithelial to mesenchymal transition(+);cell metastasis(+); PMID 33666372
- miR-214-3p: Epithelial ovarian cancer, sponge, chemosensitivity(+);cell proliferation(-);cell invasion(-); PMID 30207107
- MIR141 (microRNA 141): Lung cancer, sponse, epithelial to mesenchymal transition(+); PMID 30417217
- MIR34A (microRNA 34a): Pancreatic cancer, sponge, cell proliferation(+);cell invasion(+);apoptosis process(-);epithelial to mesenchymal transition(+); PMID 31013436

Targets reported both ways (1):
- PDCD4 (programmed cell death 4): Osteosarcoma, ceRNA(miR-21-5p), cell growth(-);cell metastasis(-); Nasopharynx carcinoma, chemoresistance(+); PMID 29048648, 31068307

Targets, other relation (2):
- BCL2L2 (BCL2 like 2): Ovarian cancer, ceRNA(miR-335), cell proliferation(+);cell migration(+);cell invasion(+); PMID 34090463
- miR-124: Pancreatic carcinoma, cell growth(+); PMID 32232211

Regulator (lncRNA or gene): XIST (X inactive specific transcript)
